GO term: regulation of cell-matrix adhesion
Species: Macaca mulatta
Database: Gene Ontology annotations
Description: Any process that modulates the frequency, rate or extent of attachment of a cell to the extracellular matrix.
Identifier: GO:0001952
Parent terms: is a regulation of cell-substrate adhesion
Regulates: regulates cell-matrix adhesion
Child terms with annotated genes: negative regulation of cell-matrix adhesion (27); positive regulation of cell-matrix adhesion (36); regulation of focal adhesion assembly (50); regulation of endothelial cell-matrix adhesion (6); regulation of smooth muscle cell-matrix adhesion (4)
Aspect: biological process
Evidence codes: IBA biological aspect of ancestor; IEA electronic annotation

Genes annotated directly (2):
- A0A5F8A6Q5: involved in, IBA
- EMP2 (epithelial membrane protein 2): involved in, IBA; IEA

Genes annotated directly: involved in, IEA (4):
BST1 MINK1 THY1 TSC1

Further genes annotated to more specific terms (82):
THBS1 PPM1F MMP12 CCL28 VCL ADAM15 CAMSAP3 ACTG1 VAPA PLPP3 ITGB1BP1 RRAS AJAP1 RNF7 MACF1 ABL1 DUSP22 PLET1 DUSP3 PLEKHA2 SKAP1 NEXMIF ANKRD28 LIMCH1 CCL21
COL16A1 HRG FUT1 NRP1 LDB1 SERPINE1 RCC2 FERMT2 CAPN2 APOD SEMA3E IQSEC1 PHLDB2 PTK2B RAB40C EPHA1 ROCK2 CLASP1 EPHA3 PRKCA HOXA7 OSBPL3 WNT4 JUP CLASP2
DLC1 EFNA5 PTPRJ CDK6 DMTN PLAU ARHGAP6 ROCK1 GDPD2 GREM1 KDR CORO1C CD3E GFUS TEK PEAK1 UTRN SLK GPM6B VEGFA RHOD ACER2 ACVRL1 FERMT1 EFEMP2
CD36 CDH13 RIN2 JAG1 GSK3B MYOC RASA1
